URXL
Caenorhabditis elegans, WormBase anatomy annotations

Ring interneuron

Identifier: WBbt:0004928
Parent terms: is a head neuron; is a URX; part of dorsal ganglion

Genes expressed here (67):
- acc-2 (Acetylcholine-gated chloride channel subunit acc-2): WBPaper00049020; WBPaper00060815
- ace-3 (Carboxylic ester hydrolase): WBPaper00049020
- ace-4 (Carboxylic ester hydrolase): WBPaper00049020
- ahr-1 (Aryl hydrocarbon receptor protein 1): WBPaper00013450 | enriched, WBPaper00061340; WBPaper00065841
- alr-1 (Homeobox ARX homolog alr-1): WBPaper00060123 | enriched, WBPaper00061340; WBPaper00065841
- arcp-1 (ANK_REP_REGION domain-containing protein): WBPaper00058877 | enriched, WBPaper00061340; WBPaper00065841
- arrd-4 (Arrestin C-terminal-like domain-containing protein): WBPaper00060815; WBPaper00024994
- cam-1 (Tyrosine-protein kinase receptor cam-1): WBPaper00003851
- cho-1 (High-affinity choline transporter 1): WBPaper00049020; WBPaper00060815
- clc-6 (Clc-like protein): WBPaper00024994
- ddn-1 (Protein containing ALS2cr12 (ALS2CR12) signature): uncertain, WBPaper00053550
- dkf-2 (Serine/threonine-protein kinase dkf-2): WBPaper00035080
- dop-5 (G-protein coupled receptors family 1 profile domain-containing protein): WBPaper00050525
- dop-6 (G-protein coupled receptors family 1 profile domain-containing protein): WBPaper00050525; WBPaper00060815
- dyf-11 (TRAF3-interacting protein 1): WBPaper00024994 | enriched, WBPaper00065841
- egl-1 (Programmed cell death activator egl-1): WBPaper00057346 | enriched, WBPaper00065841
- egl-13 (HMG box domain-containing protein;Transcription factor egl-13): WBPaper00042395 | enriched, WBPaper00061340; WBPaper00065841
- egl-2 (Potassium voltage-gated channel protein eag): WBPaper00003771 | enriched, WBPaper00061340; WBPaper00065841
- eol-1 (Decapping nuclease): WBPaper00045830 | enriched, WBPaper00065841
- fax-1 (Nuclear hormone receptor family member fax-1): WBPaper00003941
- flp-10 (FMRF-Like Peptide): WBPaper00024197
- flp-11 (SPLDEEDFAPESPLQ-amide): WBPaper00024197 | enriched, WBPaper00065841
- flp-19 (WANQVRF-amide): WBPaper00024197; WBPaper00060815 | enriched, WBPaper00065841
- flp-21 (GLGPRPLRF-amide): WBPaper00033058; WBPaper00050713 | enriched, WBPaper00061340
- flp-8 (FMRF-Like Peptide): WBPaper00003889; WBPaper00024197; WBPaper00050713; 1 more | enriched, WBPaper00061340; WBPaper00065841
- gcy-1 (Receptor-type guanylate cyclase gcy-1): WBPaper00027174
- gcy-25 (Receptor-type guanylate cyclase gcy-25): WBPaper00027174; WBPaper00060815 | enriched, WBPaper00061340; WBPaper00065841
- gcy-32 (Soluble guanylate cyclase gcy-32): WBPaper00002839 | enriched, WBPaper00061340; WBPaper00065841
- gcy-33 (Soluble guanylate cyclase gcy-33;guanylate cyclase): WBPaper00033008 | enriched, WBPaper00061340; WBPaper00065841
- gcy-34 (Soluble guanylate cyclase gcy-34): WBPaper00024211 | enriched, WBPaper00061340; WBPaper00065841
- gcy-35 (Guanylate cyclase domain-containing protein;Soluble guanylate cyclase gcy-35): WBPaper00024211; WBPaper00024217; WBPaper00046158; 1 more | enriched, WBPaper00061340; WBPaper00065841
- gcy-36 (Soluble guanylate cyclase gcy-36): WBPaper00024211; WBPaper00024217; WBPaper00060815 | enriched, WBPaper00061340; WBPaper00065841
- gcy-37 (Soluble guanylate cyclase gcy-37): WBPaper00024211 | enriched, WBPaper00061340; WBPaper00065841
- glb-5 (Globin domain-containing protein): WBPaper00032998; WBPaper00046158 | enriched, WBPaper00061340; WBPaper00065841
- gpa-8 (Guanine nucleotide-binding protein alpha-8 subunit): WBPaper00003465
- ins-3 (putative insulin-like peptide beta-type 3): WBPaper00045617
- ins-4 (putative insulin-like peptide beta-type 1): WBPaper00045617; WBPaper00058800
- ins-7 (Insulin-like peptide 7;putative insulin-like peptide beta-type 4): WBPaper00041975
- lgc-38 (Gamma-aminobutyric acid receptor subunit beta): WBPaper00050266
- lin-41 (Protein lin-41): WBPaper00061922
- malt-1 (Mucosa-associated lymphoid tissue lymphoma translocation protein 1): WBPaper00059609
- mapk-15 (Mitogen-activated protein kinase 15): WBPaper00054684 | enriched, WBPaper00061340; WBPaper00065841
- mnm-2 (Zinc finger protein mnm-2): WBPaper00031067 | enriched, WBPaper00061340; WBPaper00065841
- ncx-5 (Sodium/calcium exchanger membrane region domain-containing protein): WBPaper00043925 | enriched, WBPaper00061340; WBPaper00065841
- nlg-1 (Carboxylesterase type B domain-containing protein;Neuroligin-1): WBPaper00055922
- nlp-3 (Neuropeptide-Like Protein): WBPaper00056096
- nphp-1 (Nephrocystin-1-like protein): WBPaper00024994 | enriched, WBPaper00061340; WBPaper00065841
- nphp-4 (uncharacterized protein): WBPaper00024994; WBPaper00060177 | enriched, WBPaper00065841
- npr-1 (Neuropeptide receptor npr-1): WBPaper00005512; WBPaper00033058; WBPaper00042560; 1 more
- npr-19 (G-protein coupled receptors family 1 profile domain-containing protein): WBPaper00050753 | enriched, WBPaper00061340; WBPaper00065841
- ocr-2 (Ion transport domain-containing protein): WBPaper00060815
- osm-6 (Intraflagellar transport protein 52 C-terminal domain-containing protein): WBPaper00055317 | enriched, WBPaper00061340; WBPaper00065841
- pdfr-1 (Calcitonin receptor-like protein 1): WBPaper00041718
- pdl-1 (Phosphodiesterase delta-like protein): WBPaper00046158 | enriched, WBPaper00061340; WBPaper00065841
- pef-1 (Serine/threonine-protein phosphatase with EF-hands pef-1): WBPaper00004766
- pitp-1 (DDHD domain-containing protein): WBPaper00060806
- rig-4 (Protein sidekick homolog): WBPaper00033047
- rig-6 (Contactin rig-6)
- sra-10 (Serpentine receptor class alpha-10): WBPaper00002314
- tax-2 (Cyclic nucleotide-binding domain-containing protein): WBPaper00060815
- tax-4 (Cyclic nucleotide-gated channel): WBPaper00002585 | enriched, WBPaper00061340; WBPaper00065841
- tmc-1 (Transmembrane channel-like protein 1): WBPaper00041946
- top-1 (DNA topoisomerase 1): WBPaper00040927
- unc-17 (Vesicular acetylcholine transporter unc-17): WBPaper00049020
- unc-47 (Vesicular GABA transporter): WBPaper00050266
- unc-86 (Transcription factor unc-86): WBPaper00001357; WBPaper00049020; WBPaper00060123; 1 more | enriched, WBPaper00061340; WBPaper00065841
- Y55D5A.1 (Mediator complex subunit 8): WBPaper00024994 | enriched, WBPaper00061340; WBPaper00065841

Genes expressed here: WBPaper00053510 (4):
- sra-11 (Serpentine receptor class alpha-11)
- sri-12 (G protein-coupled receptor)
- srt-68 (Serpentine Receptor, class T)
- srg-14 (Serpentine receptor class gamma-14)

Genes expressed here: WBPaper00060123 (14):
- ceh-100 (Homeobox domain-containing protein)
- ceh-21 (Homeobox protein ceh-21)
- ceh-30 (Homeobox protein ceh-30)
- ceh-38 (Homeobox protein ceh-38;One cut domain family member)
- ceh-39 (Homeobox protein ceh-39)
- ceh-41 (Homeobox domain-containing protein)
- ceh-44 (Homeobox protein cut-like ceh-44)
- ceh-48 (One cut domain family member)
- ceh-58 (Homeobox domain-containing protein)
- ceh-74 (Homeobox domain-containing protein)
- ceh-82 (Homeobox domain-containing protein)
- ceh-88 (Homeobox domain-containing protein)
- ceh-89 (Homeodomain-only protein)
- hmbx-1 (Homeobox-containing protein 1)

Genes expressed here: enriched, WBPaper00061340 (189):
C05E4.15, C34D4.2, AH9.6, cla-1, ncam-1, ptb-1, F56C4.1, hsp-16.2, hsp-16.48, twk-30, T10B10.4, cdh-8, rab-3, frpr-8, dylt-2, stl-1, F29A7.4, C47E8.3, pcrg-1, calf-1, Y72A10A.1, T04C9.1, F48E3.9, mrt-2, lact-1,
ZK470.14, ccpp-6, cex-2, ins-1, F39H12.3, sri-48, Y50D4B.1, W05H7.1, F55C12.4, ctbp-1, sbt-1, C35D10.12, unc-13, ZK121.2, lin-5, R01H2.8, mfsd-6, sel-10, mec-2, nlp-40, seb-3, sorf-2, F16B3.3, F59B10.2, F09F9.5,
F15G9.5, egl-6, nssp-56, F53G12.4, lgc-46, pghm-1, hsp-12.3, acox-1.5, pgal-1, rdl-1, cah-4, ZK813.5, ccdc-149, mina-1, C44B11.1, nas-3, F01E11.3, B0457.6, W05H12.1, T10B5.4, C26D10.6, H35B03.1, B0207.2, nkb-2, F18E9.1,
Y47D9A.3, C17C3.11, C08G9.1, F18A11.5, nlp-52, tmem-138, F10E7.9, egl-21, K06A4.6, dmsr-7, T26A8.3, hsd-2, atat-2, pcdr-1, gpc-2, cah-2, ptl-1, tmem-17, C53B7.3, dyf-13, F57C9.6, aex-2, shc-3, hsp-90, T03F6.7,
svh-5, R09D1.13, daf-19, otpl-1, lgc-49, C05G5.3, tiam-1, C06E4.2, klu-2, tctn-1, gasr-8, K02A2.5, hsp-16.41, flp-7, casy-1, nssp-47, tmem-107, wdr-31, mec-1, C47E8.11, frpr-6, tmem-218, mks-1, ZK867.2, klp-13,
rga-6, lron-3, R04E5.7, B0563.6, mksr-1, hpo-13, daf-25, ZC581.3, ampd-1, sri-47, lfi-1, C13G3.1, Y41C4A.17, T09B9.5, nlp-57, F19C6.3, R07E5.17, R05D7.3, pkc-2, sup-1, shc-2, che-7, glb-17, aqp-12, idpb-2,
che-10, F09F9.1, C35E7.11, B0416.3, rip-1, cfap-20, zchc-1A, guk-1, T27A10.2, rhgf-2, K09G1.1, K07C11.10, nssp-62, nlp-80, hot-6, M01H9.4, nssp-60, srab-14, hlh-13, hot-2, C27F2.6, R11D1.2, R08D7.5, nrsn-1, npr-8,
xbx-4, nrx-1, F49H12.4, che-11, F46C5.2, nssp-65, sng-1, sra-31, F57B9.8, cpna-5, cmd-1, glb-23, tpan-1, gnrr-2

Genes expressed here: enriched, WBPaper00061340; WBPaper00065841 (85):
aexr-2, arl-13, arl-3, arrd-28, B0563.7, bbs-1, bbs-2, bbs-4, bbs-5, bbs-8, bbs-9, bug-1, C05G5.5, C27A2.8, C43H6.6, cah-1, ccep-290, cdkl-1, ceh-57, ceph-41, che-13, che-2, che-3, chhy-1, clec-157,
cng-1, dyf-1, dyf-18, dyf-3, dyf-5, dyf-6, E02H4.5, F01D5.8, F09C12.2, F09C12.8, F13E6.2, F47B10.8, F47G4.5, F54F12.2, F58B4.2, fkh-5, flp-14, glb-9, ift-139, ift-20, ift-74, ift-81, ifta-2, inx-18, jbts-14,
K11E4.6, kcnl-1, mks-2, mks-3, mks-5, mks-6, mksr-2, nex-4, nphp-2, npr-26, nssp-32, osm-1, osm-12, osm-5, pde-1, ptp-8, ptrg-1, R05G6.1, rab-28, rpi-1, ser-5, sprr-2, str-79, T02G5.3, T04C12.9,
T06G6.3, tba-9, tbb-4, ten-1, tmem-231, wdr-60, xbx-1, Y17D7B.10, ZC13.2, ZK616.1

Genes expressed here: enriched, WBPaper00065841 (112):
- acbp-7 (ACB domain-containing protein)
- acy-4 (adenylate cyclase)
- aex-5 (Endoprotease aex-5)
- anp-1 (Aminopeptidase)
- aqp-5 (AQuaPorin or aquaglyceroporin related)
- B0205.13 (NADH dehydrogenase)
- B0205.14 (CX domain-containing protein)
- C04A11.5 (Oligoendopeptidase F)
- C30A5.16 (uncharacterized protein)
- C31B8.1 (Serpentine Receptor, class H)
- C33B4.4 (uncharacterized protein)
- C48D1.5 (Glycoprotein;Recep_L_domain domain-containing protein)
- cal-1 (Calmodulin-like protein;EF-hand domain-containing protein)
- cdh-12 (Cadherin domain-containing protein)
- cutl-8 (ZP domain-containing protein)
- daf-28 (uncharacterized protein)
- del-4 (Amiloride-sensitive sodium channel)
- dhc-3 (Dynein Heavy Chain)
- dpf-1 (Dipeptidyl peptidase family member 1)
- dpf-2 (Dipeptidyl peptidase family member 2)
- dyf-2 (WD repeat-containing protein dyf-2)
- dyf-7 (Protein dyf-7)
- eva-1 (Protein eva-1;SUEL-type lectin domain-containing protein)
- exp-2 (BTB domain-containing protein)
- F07G11.1 (Methyltransferase FkbM domain-containing protein)
- F16C3.3 (TPX2 domain-containing protein)
- F19C7.8 (SH3 domain-containing protein)
- F26F12.8 (uncharacterized protein)
- F31B12.3 (uncharacterized protein)
- F40H6.6 (pseudo)
- F46F2.5 (CDT1 domain-containing protein)
- F49E10.4 (Mitochondria-eating protein)
- F49E12.10 (Fatty acid hydroxylase domain-containing protein)
- F49E12.7 (EXPERA domain-containing protein)
- F49E12.8 (Protein phosphatase inhibitor 2)
- F56A11.4 (G-protein coupled receptors family 1 profile domain-containing protein)
- famh-161 (Protein fam-161)
- fbxa-137 (DUF38 domain-containing protein)
- fkh-8 (Forkhead box protein pes-1)
- glb-27 (Globin domain-containing protein)
- glb-28 (Globin domain-containing protein)
- gpa-18 (G Protein, Alpha subunit)
- gpa-3 (Guanine nucleotide-binding protein alpha-3 subunit)
- grd-6 (Ground-like domain-containing protein)
- hrg-14 (MFS domain-containing protein)
- ifta-1 (Anaphase-promoting complex subunit 4-like WD40 domain-containing protein)
- igcm-2 (B-cell receptor CD22-like)
- igcm-4 (receptor protein-tyrosine kinase)
- irld-2 (Receptor L-domain domain-containing protein)
- K02E10.5 (CKLF-like MARVEL transmembrane domain containing 6)
- K06A4.8 (pseudo)
- K09F6.10 (DNA-directed DNA polymerase)
- K09F6.9 (Major sperm protein)
- kcnl-4 (Calmodulin-binding domain-containing protein)
- linc-85 (ncRNA)
- lron-14 (eLRR (extracellular Leucine-Rich Repeat) ONly)
- lron-15 (Chaoptin)
- M04C7.3 (uncharacterized protein)
- M04G7.5 (uncharacterized protein)
- maph-9 (Protein maph-9)
- nekl-4 (Serine/threonine-protein kinase D1044.8)
- nep-11 (Neprilysin-11)
- nep-16 (Peptidase M13 N-terminal domain-containing protein)
- npr-18 (Neuropeptide receptor 18)
- npr-32 (G-protein coupled receptors family 1 profile domain-containing protein)
- npr-39 (G-protein coupled receptors family 1 profile domain-containing protein)
- npr-6 (G-protein coupled receptors family 1 profile domain-containing protein)
- nssp-28 (UPF0506 domain-containing protein)
- nssp-50 (uncharacterized protein)
- nssp-66 (uncharacterized protein)
- pde-5 (putative 3',5'-cyclic phosphodiesterase pde-5)
- pgp-9 (P-GlycoProtein related)
- phf-30 (PHD-type domain-containing protein)
- pmk-3 (Mitogen-activated protein kinase pmk-3;mitogen-activated protein kinase)
- R04B3.3 (MAM domain-containing protein)
- rabr-2 (Ras-related protein Rab-44)
- rom-2 (Inactive rhomboid-related protein 2)
- sek-3 (mitogen-activated protein kinase kinase)
- slc-17.5 (Major facilitator superfamily (MFS) profile domain-containing protein)
- snt-6 (C2 domain-containing protein)
- sol-1 (Suppressor of lurcher protein 1)
- sprr-3 (G-protein coupled receptors family 1 profile domain-containing protein)
- srb-19 (G_PROTEIN_RECEP_F1_2 domain-containing protein)
- sre-4 (Serpentine Receptor, class E (Epsilon))
- srg-65 (Serpentine receptor class gamma)
- srh-247 (Serpentine Receptor, class H)
- T03G11.10 (DUF19 domain-containing protein)
- T05B9.2 (Apple domain-containing protein)
- T11B7.2 (50S ribosomal protein L17;Ribosomal_L30_N domain-containing protein)
- T13C2.7 (uncharacterized protein)
- T14B4.8 (ANAPC4_WD40 domain-containing protein;DPPIV_N domain-containing protein)
- T24F1.4 (EGF-like domain-containing protein)
- test-1 (Thyroglobulin type-1 domain-containing protein)
- tsp-4 (Tetraspanin)
- tsp-5 (Tetraspanin)
- ttll-11 (Tubulin polyglutamylase ttll-11)
- tub-1 (Tubby protein homolog 1)
- twk-17 (Potassium channel domain-containing protein)
- unc-2 (Voltage-dependent calcium channel type A subunit alpha-1)
- vha-18 (putative V-type proton ATPase subunit H 1)
- Y102A11A.9 (HALZ domain-containing protein;Lebercilin domain-containing protein)
- Y111B2A.1 (Protein kinase domain-containing protein)
- Y26D4A.5 (uncharacterized protein)
- Y38H6C.24 (Transposase)
- Y43D4A.2 (glucuronosyltransferase)
- Y43D4A.5 (Flocculation protein FLO11-like)
- Y49E10.25 (Fungal lipase-type domain-containing protein)
- Y50C1A.2 (WD_REPEATS_REGION domain-containing protein)
- Y51H4A.24 (EGF-like domain-containing protein)
- Y51H4A.25 (EGF-like domain-containing protein)
- ZC239.5 (BTB domain-containing protein)
- ZK1320.13 (Purkinje cell protein 4-like protein 1)
